# PMC5094973-oncotarget-07-35932-s004.xlsx-c2 Cp Biocarta V4 0 symbols-RIPK1 RIPK1

Organism: Homo sapiens
Source: Enrichr library Rummagene kinases
Set type: gene sets mined from supplementary tables of open-access papers
Resource: https://rummagene.com/

Genes (156):
MYL2 IKBKB SH3GLB2 TYK2 CYP1A2 EIF4A1 CDKN2B STAT1 LMNA IFNA1 FOS PDGFRA IFNA16 RIPK1 STAT6 ITGB1 PIK3CA MKNK1 PROC GZMH GRB2 PLG CCR5 IFNA10 MAPK7
ZBTB7A TGFB1 PSMB3 CSHL1 HUS1 TLE1 PPP2CA GH2 CCND1 PGR CD247 FASLG CD3G PPARA TNFRSF17 CCR3 ATM COL4A5 CDC42 GHR FADD TGFBR2 HBB IFNA4 FKBP1A
IFNA21 IFNA2 HLA-DRA SRC CDKN1A YWHAH C8A ETS1 PRKAR2A CEBPA PARP1 IFNA7 PRKCA LIMK1 F7 TRA JAK2 PRKAR1B PDE3A PRKAR1A PPP3CA ATF2 ACTN2 PKN1 INS
POLR1B ARPC2 NME1 BAD FKBP1C HSP90AA1 SOCS3 CAPNS2 TAX1BP3 TRAC CASP3 MAP3K14 PAK4 RAP1A IFNA5 MAPK1 HSP90AA4P KIT SYK PXN IFNA14 NFATC2 ORC4 MAP2K6 PLCG1
RBPJ AKT1 CAMKK1 GRK4 EGFR IFNA6 HDAC11 SMAD3 PAK2 ARPC1B HSPB1 HDAC1 CALM1 CXCR3 CASP6 GAPDH NOS1 CDKN2A IL9 UBE2F GZMB C5 ARF1 MAP2K1 PRKACB
IFNA17 SHC1 GH1 TANK IL4 IFNA8 RHOA CSF3 ARHGEF3 PTK2B IFNG PPP3CC GNB1 CCNE1 ARNT MAPK3 IFNA13 STAT5B GTF2A1 GADD45A IGF1R CSH1 CYCS MBL2 CXCL12
CDC34 CSH2 HBD PPP1CA CXCR4 MYD88

Study: PMC5094973
